# Hop Pathway in Cardiac Development

Organism: Homo sapiens
Source: SMPDB, Enrichment Map gene sets

Genes (4):
SRF, GATA4, NKX2-5, HOPX

Identifier: SMP0090879
